Organism: Homo sapiens
Source: MSigDB 2026.2.Hs, Human Phenotype Ontology

Members (119):
TANGO2, PLOD1, TGIF1, SYNE2, STIM1, SNUPN, TRIM63, MYF6, PTCH1, TRIP4, CRIPTO, PHKG1, GYG1, LRP12, CLCN1, POLG2, FRG1, SCN4A, GLI2, ACAD9, TPM3, CHCHD10, NEB, CASQ1, MEGF10,
SUFU, TMEM43, ABHD5, EMD, FXR1, HNRNPA2B1, LMNA, TRIM32, DES, ANO5, NODAL, FGFR1, SVIL, UNC45B, JAG2, SMCHD1, ALDOA, DNAJB4, JPH1, CDON, VWA1, POMT1, DLL1, COL6A2, ORAI1,
DISP1, MYBPC1, COL6A1, BAG3, KBTBD13, TPM2, GIPC1, GNE, LARGE1, LDB3, UNC13A, DHX16, HSPB8, ADSS1, CRYAB, LAMP2, CAV3, SQSTM1, TK2, NEFL, KLHL41, MYPN, DNM2, COL12A1, MYOT,
FGF8, TNPO3, PHKA1, SLC25A4, MYH7, MYH14, TIA1, TWNK, KLHL9, SAR1B, DUX4L1, RRM2B, SYNE1, POLG, SCO2, ACTA1, RYR1, FKRP, RILPL1, FOXH1, MPV17, SGCA, MSTO1, SIX3, MTMR14,
DUX4, DYSF, TUBA4A, ZIC2, TTN, FLNC, GAS1, SGCG, BIN1, FHL1, VCP, PLEC, CRPPA, HNRNPA1, DNMT3B, COL6A3, FKTN, TNNT1, SHH

Gene list: HP_EMG_MYOPATHIC_ABNORMALITIES
EMG: myopathic abnormalities. The presence of abnormal electromyographic patterns indicative of myopathy, such as small-short polyphasic motor unit potentials. [https://orcid.org/0000-0002-0736-9199]
Exact source: HP:0003458
